Set: PMC10236705-12967 2023 4076 MOESM9 ESM.pdf-0-TP53 3 TP53
Species: Homo sapiens
Database: Enrichr library Rummagene transcription factors
Study: PMC10236705
Set type: gene sets mined from supplementary tables of open-access papers
Resource: https://rummagene.com/

Genes (22):
CDH1 ERBB3 FAT3 GATA3 HMCN1 KMT2C MAP3K1 MUC16 MUC17 MUC4 NEB NF1 PIK3CA PTEN RYR2 RYR3 SYNE1 SYNE2 TBX3 TTN USH2A VCAN
